# meiosis I (GO:0007127)

Organism: Saccharomyces cerevisiae
Source: YeastEnrichr library GO Biological Process 2018
Set type: genes annotated to a Gene Ontology biological process

Genes (16):
TUB1, MAM1, PDS1, AMA1, SPO12, IPL1, TOS7, LRS4, DCV1, MSH5, TUB3, CSM1, RIM9, MSH4, TUB2, CDC55
